# Congenital pontocerebellar hypoplasia

Organism: Homo sapiens
Source: DisGeNET, all sources
Class: Congenital Abnormality

Score 0.3 or more (13):
- TOE1 (target of EGR1, exonuclease)
- VRK1 (VRK serine/threonine kinase 1)
- EXOSC3 (exosome component 3)
- TSEN54 (tRNA splicing endonuclease subunit 54)
- RARS2 (arginyl-tRNA synthetase 2, mitochondrial)
- CASK (calcium/calmodulin dependent serine protein kinase)
- AMPD2 (adenosine monophosphate deaminase 2)
- CHMP1A (charged multivesicular body protein 1A)
- TSEN34 (tRNA splicing endonuclease subunit 34)
- CLP1 (cleavage factor polyribonucleotide kinase subunit 1)
- SEPSECS (Sep (O-phosphoserine) tRNA:Sec (selenocysteine) tRNA synthase)
- VPS53 (VPS53 subunit of GARP complex)
- TSEN2 (tRNA splicing endonuclease subunit 2)

Score below 0.1, mostly text-mined (19):
TRIP13, TBC1D23, SLC25A46, AKT1, BRCA2, DKC1, ITGA2B, ITPR1, VLDLR, AIMP1, RBM7, EXOSC8, PCLO, PALS2, KIF26B, ATAD3A, COASY, TSEN15, CLAM

UMLS: C0266468
